# mild Canavan disease

Organism: Homo sapiens
Source: GenCC gene-disease validity submissions

Genes (1):
- ASPA (aspartoacylase): supportive (autosomal recessive, Orphanet) PMID:20301412 PMID:21625469

Identifier: MONDO:0017831
